# SUMO transferase activity

Organism: Sus scrofa
Source: Gene Ontology annotations
Aspect: molecular function
Evidence codes: IBA biological aspect of ancestor; IEA electronic annotation

Catalysis of the transfer of SUMO from one protein to another via the reaction X-SUMO + Y = Y-SUMO + X, where both X-SUMO and Y-SUMO are covalent linkages.

Genes annotated directly (3):
- RGPD4 (RANBP2 like and GRIP domain containing 4): enables, IBA; IEA
- A0A5G2R093: enables, IEA; IBA
- PML (PML nuclear body scaffold): enables, IBA

Genes annotated directly: enables, IEA (8):
MUL1 PIAS3 PIAS4 SUMO3 NSMCE2 UBE2I TOPORS PIAS2

Further genes annotated to more specific terms (8):
- ZNF451 (zinc finger protein 451)
- CBX4 (chromobox 4)
- ZBED1 (zinc finger BED-type containing 1)
- ZMIZ2 (zinc finger MIZ-type containing 2)
- EGR2 (early growth response 2)
- ZMIZ1 (zinc finger MIZ-type containing 1)
- PIAS1 (protein inhibitor of activated STAT 1)
- TRIM28 (tripartite motif containing 28)

Identifier: GO:0019789
Parent terms: is a ubiquitin-like protein transferase activity
Child terms with annotated genes: SUMO ligase activity (14)
